# mmu-miR-329-3p

Organism: Mus musculus
Source: DIANA-TarBase v9

Targets supported by HITS-CLIP (6):
Ccnd2, Kdm5c, Kpnb1, Raly, Rest, Wapl
